microRNA set: KCNK18
Species: Homo sapiens
Database: miEAA, miRTarBase mature

microRNAs (1):
hsa-miR-124-3p
